Organism: Rattus norvegicus
Source: Alliance of Genome Resources disease annotations
Evidence codes: IEA electronic annotation

Associated genes (1):
- Hoxc13 (homeobox C13): implicated via orthology, IEA based on HOXC13 (Hsa)

Disease: ectodermal dysplasia 9
A pure hair and nail ectodermal dysplasia that has material basis in homozygous or compound heterozygous mutation in the HOXC13 gene on chromosome 12q13.13.
Identifier: DOID:0111656
Synonyms: ECTD9; ectodermal dysplasia 9, hair/nail type; HOXC13-related disorder
Parent terms: is a autosomal recessive disease; is a pure hair and nail ectodermal dysplasia
